GO term: ubiquitin-protein transferase activity
Species: Dictyostelium discoideum
Database: Gene Ontology annotations
Description: Catalysis of the transfer of ubiquitin from one protein to another via the reaction X-Ub + Y = Y-Ub + X, where both X-Ub and Y-Ub are covalent linkages.
Identifier: GO:0004842
Parent terms: is a ubiquitin-like protein transferase activity
Child terms with annotated genes: ubiquitin protein ligase activity (100); ubiquitin conjugating enzyme activity (22)
Aspect: molecular function
Evidence codes: IBA biological aspect of ancestor; IEA electronic annotation; ISS sequence or structural similarity

Genes annotated directly (10):
- fbxA (F-box-containing protein): enables, ISS PMID:10898960
- ube3a (ubiquitin-protein ligase E3A): enables, IEA; ISS
- maea (CT11-RanBPM domain-containing protein): contributes to, IBA | enables, IEA
- DDB_G0275005 (RING zinc finger-containing protein): enables, IEA; IBA
- culA (cullin A): enables, ISS PMID:11390363
- ubcB (ubiquitin-conjugating enzyme E2): enables, ISS PMID:9348538
- DDB_G0285581 (hypothetical protein): enables, IEA; IBA
- DDB_G0274829 (hypothetical protein): contributes to, IBA | enables, IEA
- prp19 (WD40 repeat-containing protein): enables, IEA; IBA
- DDB_G0285063 (hypothetical protein): enables, IEA; ISS

Genes annotated directly: enables, IBA (7):
DDB_G0272196 DDB_G0274195 DDB_G0279231 DDB_G0279263 DDB_G0292408 DDB_G0293300 rnf113

Genes annotated directly: enables, IEA (43):
DDB_G0287221 DDB_G0292642 DDB_G0275145 cnrK DDB_G0286289 DDB_G0283425 DDB_G0292128 DDB_G0283475 DDB_G0283983 DDB_G0273573 DDB_G0290547 DDB_G0271956 rbrA DDB_G0285763 DDB_G0282185 DDB_G0273451 DDB_G0268162 DDB_G0293212 DDB_G0286931 pARTg DDB_G0283193 DDB_G0284325 DDB_G0292744 DDB_G0290641 DDB_G0283939
DDB_G0268504 DDB_G0278981 DDB_G0270130 DDB_G0269486 DDB_G0285797 DDB_G0270014 DDB_G0288683 DDB_G0269704 DDB_G0277577 nosA DDB_G0280089 ppil2 DDB_G0275171 bre1 DDB_G0282391 DDB_G0276527 DDB_G0291011 DDB_G0285333

Genes annotated directly: enables, ISS (4):
anapc11, ube2m, amfr, anapc6

Further genes annotated to more specific terms (80):
- DDB_G0282479 (hypothetical protein)
- DDB_G0274897 (hypothetical protein)
- DDB_G0268546 (hypothetical protein)
- DDB_G0290629 (hypothetical protein)
- DDB_G0280457 (hypothetical protein)
- DDB_G0278761 (NF-X1-type zinc finger-containing protein)
- rnf10 (RING zinc finger-containing protein)
- DDB_G0270200 (hypothetical protein)
- DDB_G0281657 (hypothetical protein)
- DDB_G0293132 (hypothetical protein)
- DDB_G0283893 (hypothetical protein)
- DDB_G0273381 (hypothetical protein)
- ube2w (ubiquitin-conjugating enzyme E2W)
- DDB_G0281929 (hypothetical protein)
- ube2s (ubiquitin-conjugating enzyme E2 S)
- DDB_G0276047 (hypothetical protein)
- rad18 (C3HC4-type zinc finger-containing protein)
- DDB_G0288345 (hypothetical protein)
- DDB_G0281679 (RING zinc finger-containing protein)
- DDB_G0288381 (hypothetical protein)
- DDB_G0270432 (hypothetical protein)
- DDB_G0288697 (hypothetical protein)
- DDB_G0281183 (RING zinc finger-containing protein)
- DDB_G0280007 (hypothetical protein)
- DDB_G0285987 (hypothetical protein)
- DDB_G0288453 (hypothetical protein)
- DDB_G0281181 (hypothetical protein)
- DDB_G0277053 (hypothetical protein)
- ube2c (ubiquitin-conjugating enzyme E2)
- cblA-1 (EF-hand-like domain-containing protein)
- DDB_G0270568 (hypothetical protein)
- rad6 (ubiquitin-conjugating enzyme E2)
- DDB_G0286511 (hypothetical protein)
- DDB_G0285705 (RING zinc finger-containing protein)
- rbx1 (hypothetical protein)
- DDB_G0271726 (hypothetical protein)
- DDB_G0288473 (hypothetical protein)
- DDB_G0279003 (hypothetical protein)
- DDB_G0294380 (hypothetical protein)
- DDB_G0280091 (hypothetical protein)
- ube2n (hypothetical protein)
- DDB_G0287171 (C3HC4-type zinc finger-containing protein)
- DDB_G0269498 (hypothetical protein)
- DDB_G0282947 (hypothetical protein)
- DDB_G0276809 (hypothetical protein)
- DDB_G0281833 (hypothetical protein)
- cblA-2 (EF-hand-like domain-containing protein)
- DDB_G0289043 (hypothetical protein)
- pex2 (RING zinc finger-containing protein)
- pex10 (RING zinc finger-containing protein)
- DDB_G0287799 (RING zinc finger-containing protein)
- DDB_G0276793 (hypothetical protein)
- DDB_G0287859 (Zinc finger, N-recognin domain-containing protein)
- DDB_G0275581 (hypothetical protein)
- DDB_G0287847 (hypothetical protein)
- DDB_G0273643 (hypothetical protein)
- DDB_G0281369 (hypothetical protein)
- DDB_G0291199 (hypothetical protein)
- DDB_G0290971 (hypothetical protein)
- anapc10 (anaphase promoting complex subunit 10)
- wdr24 (WD40 repeat-containing protein)
- DDB_G0291612 (hypothetical protein)
- pex4 (peroxin 4)
- DDB_G0279589 (hypothetical protein)
- DDB_G0278075 (hypothetical protein)
- DDB_G0288093 (RING zinc finger-containing protein)
- DDB_G0284853 (B-box zinc finger-containing protein)
- mip1-1 (MEK1 interacting protein 1)
- DDB_G0272202 (C2H2-type zinc finger-containing protein)
- DDB_G0278859 (hypothetical protein)
- ubr7 (ubiquitin protein ligase E3 component n-recognin 7)
- DDB_G0278979 (hypothetical protein)
- DDB_G0281595 (hypothetical protein)
- DDB_G0281777 (hypothetical protein)
- DDB_G0280347 (ubiquitin-conjugating enzyme E2)
- nosip (hypothetical protein)
- DDB_G0278501 (hypothetical protein)
- DDB_G0267718 (hypothetical protein)
- rnf160 (RING zinc finger-containing protein)
- mip1-2 (MEK1 interacting protein 1)
